Disease: Paroxysmal extreme pain disorder
Species: Homo sapiens
Database: Orphanet rare diseases and associated genes
Description: A rare, genetic, neurological disorder characterized by severe episodic perirectal pain accompanied by skin flushing that is typically precipitated by defecation. Ocular and submaxillary pain, associated with triggers including cold or other irritants, may become more prominent with age.
Identifier: ORPHA:46348
Parent terms: is a Rare genetic neurological disorder; is a Rare neurologic disease

Associated genes (3):
- SCN10A (sodium voltage-gated channel alpha subunit 10): candidate gene tested, (not yet assessed)
- SCN9A (sodium voltage-gated channel alpha subunit 9): disease-causing germline mutation(s) (gain of function), PMID:17145499
- SCN11A (sodium voltage-gated channel alpha subunit 11): candidate gene tested, (not yet assessed)
